# HMX2 (H6 family homeobox 2)

Organism: Homo sapiens
Source: ChEA3 tissue library, muscle
Content: genes co-expressed with the factor in samples of this tissue

Co-expressed genes (300):
CKMT1B, SPDYC, CKMT1A, RP5-862P8.2, MNX1, BARHL2, PRDM13, HOXD13, CAMKV, ZIC5, CDC25A, GFI1, CRYGD, RNF138, EXO1, RPS2, NMU, NKX2-8, RRM2P3, RDM1, NKX2-1, NKX2-4, MAP7D2, RBM11, MZT1,
RPS4X, NKX2-2, RFC5, SMIM45, DLX4, CDC7, AP000936.1, FOXG1, FANCI, NUP210, KLRG2, GLA, DMBX1, MAD2L1, CDC45, NUP205, IRS4, DUSP9, E2F6P4, CALCB, PYGL, AC007919.18, SLAIN1, RFC3, RP6-24A23.6,
HPRT1, FOXB1, CDT1, RADX, SHISA8, AGK, PMAIP1, AC091654.7, RNASEH2A, DARS2, PRELID1P1, GSTM3P1, RP11-819M15.2, DHFR, SFTA3, ZIC2, DTL, GLB1L2, GLS2, ERO1B, CDC6, SMC1A, ZCCHC12, NUP62CL, GLO1,
BEX5, ESX1, USP1, FOXC1, NUP133, FANCD2, EEF1G, NCAPG2, PDX1, HMGN1P35, SRP9, ASF1B, HMX1, PARP1, PLAC1, BEND4, YWHAE, RFC2, LARGE2, NCAPD3, UTF1, CSNK1E, ALG6, PRSS30P, HAUS6,
LBR, RPSA, HOXD10, SCML1, RPL36A, MYT1, FANCA, CDK2, TP73, CD19, CARMIL3, NKRF, SLC27A2, ZBTB33, TMEM106C, CRYGFP, PRPS1, DCLRE1A, COCH, MIS18A, SCML2, CLPSL2, E2F2, TIMELESS, EN2,
MCM2, RAD54L, HBQ1, MYBL2, SYNGR4, MCM4, CKS1BP3, RUMY4, RAB6D, FBXO5, BLM, PCNA, RP11-423H2.1, GLDC, RPL39, SNRPB, RHEBL1, CBY2, ARF1, CDCA5, ANKRD34B, H2BW1, ZWINT, PRSS16, MAGEB2,
MCM3, RHBDL3, BCOR, HEY1, RRM1, PRR14, AD000091.3, CCT4, RP11-889L3.4, SNX10, INTS14, DONSON, RUMY2, CCDC117, RAD51AP1, CA8, RPA2, PTGES3, GINS1, FANCG, CENPH, THOC3, HMGN2, HDAC1, XRCC6,
CDK1, SPINK2, GMNN, SEPTIN3, RAC3, RPRD1A, RBBP7, RRP1B, SERBP1, SLC35B4, EMX1, ERCC6L, C1QBP, TOMM20, DSN1, MAP7, RPL4, RBBP4, PRC1, TICRR, SP9, EME1, RP11-599J14.2, MCM10, BEX2,
RHOV, FAM199X, CCNE2, F12, GPR180, RHOXF1P3, RP11-746P2.3, ELSPBP1, FEN1, ARHGAP19, GAL, P2RX2, ZIC3, FAM89A, RPL8, HMGN1, GART, ZNF24, NUCKS1, PPP1R8, GRID2IP, GEMIN4, NUSAP1, SLC18B1, BORA,
DDX12P, NEMP1, MCM7, CDCA7, UPF3B, CRHR1, HOXB9, C9orf40, POLA2, MAGEB18, GRK6, CCSAP, ADCK2, RPL7A, NCAPH, GPR27, ACAD11, RUMY1, FOXRED2, EDARADD, PKMYT1, DESI2, HNRNPA1, POM121L2, MTFR2,
GTPBP3, GPR160, NDFIP2, ESPL1, CNOT6, NDC1, FIGNL1, RP11-665C16.8, RFC4, HNRNPA1P26, RPS3A, CASP2, PAX9, NEIL3, OLIG2, MSH2, SFXN1, UBA2, CSE1L, POU3F2, TAF5L, RP11-543B16.2, MCM6, TUBG1, DEPDC1,
NUP160, NR5A1, BIRC5, MAPK8IP2, RP11-22B23.1, GPR50, RMI2, ZBED10P, ARRB2, HOXA5, CHTF8P1, RP5-1009N12.1, BLOC1S2P1, SSRP1, UBE2T, YDJC, INTS7, RPA1, MMD2, RP1-22N22.1, BRCA1, FAM8A3P, GPRASP2, DDX11, PABIR2
